# polyadenylation-dependent RNA catabolic process

Organism: Escherichia coli K-12
Source: Gene Ontology annotations
Aspect: biological process
Evidence codes: IEA electronic annotation

The chemical reactions and pathways resulting in the breakdown of an RNA molecule, initiated by the enzymatic addition of a sequence of adenylyl residues (polyadenylation) at the 3'-end of the target RNA.

Genes annotated directly (1):
- pcnB (poly(A) polymerase I): involved in, IEA

Identifier: GO:0043633
Parent terms: is a RNA catabolic process; is a modification-dependent macromolecule catabolic process
